FOXO6-AS1
Homo sapiens, Enrichr library lncHUB lncRNA Co-Expression

Set type: genes whose expression correlates most with the named gene across public RNA-seq samples
Resource: https://amp.pharm.mssm.edu/lnchub/

Genes (100):
ANKS3, ARL6IP4, ATAD3C, BBIP1, BCL7C, BRICD5, C2orf92, CCDC24, CDRT4, CFAP44, CFAP70, CLBA1, COQ4, CYTH2, DALRD3, DMAP1, E4F1, ECHDC2, EDF1, EME2, EPOR, ERMARD, EXD3, FAAH, FBF1,
FBXW4, FKBP2, FSCN2, GOLGA8A, GOLGA8B, HEMK1, HEXD, HYI, IFT25, IL18BP, INAFM1, INAFM2, INO80B-WBP1, IQCC, JMJD8, LCN12, LENG1, LENG9, METTL25B, MORN1, MTERF2, MZT2A, MZT2B, NEIL1, NKX2-1,
NME3, NPIPA8, PAGR1, PAX8, PAXX, PEF1, PFDN5, PHF1, PHKG2, PNKP, PNPLA7, PRSS45P, RAPGEF3, RECQL5, RGL2, RGL3, SCRN2, SERGEF, SH3GLB2, SIX5, SLC25A29, SLC25A45, SMIM1, SNRNP35, SPACA6,
SPMIP8, SPSB3, STUB1, SWI5, SYNE4, SZT2, THTPA, TLE5, TMEM219, TMEM234, TMEM80, TSTD1, UQCC5, WBP1, YPEL1, ZBTB48, ZFAND2B, ZNF32, ZNF444, ZNF446, ZNF580, ZNF691, ZNF692, ZNF76, ZRSR2
